Gene list: PMC6862675 F4
Species: Homo sapiens
Database: Enrichr library PFOCR Pathways 2023
Study: PMC6862675
Set type: genes read from a pathway figure of a published paper
Resource: https://pfocr.wikipathways.org/

Genes (9):
- PLAUR (plasminogen activator, urokinase receptor)
- ADM (adrenomedullin)
- GDF1 (growth differentiation factor 1)
- IFI6 (interferon alpha inducible protein 6)
- UBC (ubiquitin C)
- IL36A (interleukin 36 alpha)
- FYN (FYN proto-oncogene, Src family tyrosine kinase)
- ELN (elastin)
- VIM (vimentin)
